Disease: Grade I Astrocytoma
Species: Homo sapiens
Database: DisGeNET, curated associations
UMLS: C1704230
Class: Neoplastic Process

Associated genes (25):
- ACVR1 (activin A receptor type 1): score 0.30; CTD; 1 papers
- AR (androgen receptor): score 0.30; CTD; 1 papers
- BRAF (B-Raf proto-oncogene, serine/threonine kinase): score 0.30; CTD; 1 papers
- ESR1 (estrogen receptor 1): score 0.30; CTD; 1 papers
- ESR2 (estrogen receptor 2): score 0.30; CTD; 1 papers
- FGFR1 (fibroblast growth factor receptor 1): score 0.30; CTD; 1 papers
- HGF (hepatocyte growth factor): score 0.30; CTD; 1 papers
- HIF1A (hypoxia inducible factor 1 subunit alpha): score 0.30; CTD; 1 papers
- KRAS (KRas proto-oncogene, GTPase): score 0.30; CTD; 1 papers
- MET (MET proto-oncogene, receptor tyrosine kinase): score 0.30; CTD; 1 papers
- MMP3 (matrix metallopeptidase 3): score 0.30; CTD; 1 papers
- MMP9 (matrix metallopeptidase 9): score 0.30; CTD; 1 papers
- NF1 (neurofibromin 1): score 0.30; CTD; 2 papers
- NOTCH1 (notch receptor 1): score 0.30; CTD; 1 papers
- NOTCH2 (notch receptor 2): score 0.30; CTD; 1 papers
- NTRK2 (neurotrophic receptor tyrosine kinase 2): score 0.30; CTD; 1 papers
- PTPN11 (protein tyrosine phosphatase non-receptor type 11): score 0.30; CTD; 1 papers
- NCOA3 (nuclear receptor coactivator 3): score 0.30; CTD; 1 papers
- LATS1 (large tumor suppressor kinase 1): score 0.30; CTD; 1 papers
- NDRG1 (N-myc downstream regulated 1): score 0.30; CTD; 1 papers
- DLL3 (delta like canonical Notch ligand 3): score 0.30; CTD; 1 papers
- HEY1 (hes related family bHLH transcription factor with YRPW motif 1): score 0.30; CTD; 1 papers
- HEY2 (hes related family bHLH transcription factor with YRPW motif 2): score 0.30; CTD; 1 papers
- LATS2 (large tumor suppressor kinase 2): score 0.30; CTD; 1 papers
- KIAA1549 (KIAA1549): score 0.30; CTD; 1 papers
